Gene list: TRM112
Species: Saccharomyces cerevisiae
Database: YeastEnrichr library PPI Hubs BioGRID 2018
Set type: interaction partners of the named gene

Genes (72):
- ARB1 (ATP-binding cassette family ATPase ARB1)
- BFR1 (Bfr1p)
- BUD23 (18S rRNA (guanine1575-N7)-methyltransferase)
- CBF5 (pseudouridine synthase CBF5)
- CCR4 (CCR4-NOT core exoribonuclease subunit CCR4)
- CHK1 (serine/threonine protein kinase CHK1)
- DBF2 (serine/threonine-protein kinase DBF2)
- DBP2 (DEAD-box ATP-dependent RNA helicase DBP2)
- DBP3 (RNA-dependent ATPase DBP3)
- DHH1 (DExD/H-box ATP-dependent RNA helicase DHH1)
- ECM16 (ATP-dependent RNA helicase ECM16)
- EGD1 (Egd1p)
- EGD2 (Egd2p)
- ERB1 (ribosome biogenesis protein ERB1)
- FUN12 (translation initiation factor eIF5B)
- HAS1 (ATP-dependent RNA helicase HAS1)
- HEK2 (Hek2p)
- KAP123 (karyopherin KAP123)
- KRE33 (ribosome biosynthesis protein KRE33)
- LYS9 (saccharopine dehydrogenase (NADP+, L-glutamate-forming))
- MPT5 (Mpt5p)
- MTQ2 (S-adenosylmethionine-dependent methyltransferase)
- NOC3 (Noc3p)
- NOG1 (putative GTPase NOG1)
- NOP1 (rRNA methyltransferase NOP1)
- NOP2 (rRNA (cytosine-C5-)-methyltransferase NOP2)
- NOP7 (mRNA-binding ribosome synthesis protein NOP7)
- PRS5 (ribose phosphate diphosphokinase subunit PRS5)
- PRT1 (translation initiation factor eIF3 core subunit b)
- PUF2 (Puf2p)
- RCM1 (rRNA (cytosine-C5-)-methyltransferase RCM1)
- RDN25-1 (25S ribosomal RNA)
- REA1 (AAA family ATPase midasin)
- RPA135 (DNA-directed RNA polymerase I core subunit RPA135)
- RPA190 (DNA-directed RNA polymerase I core subunit RPA190)
- RPL10 (60S ribosomal protein uL16 RPL10)
- RPL23A (60S ribosomal protein uL14 RPL23A)
- RPL25 (60S ribosomal protein uL23 RPL25)
- RPL3 (60S ribosomal protein uL3 RPL3)
- RPL35B (60S ribosomal protein uL29 RPL35B)
- RPL5 (60S ribosomal protein uL18 RPL5)
- RPL8A (60S ribosomal protein eL8 RPL8A)
- RPP2A (ribosomal protein P2 RPP2A)
- RPS11A (40S ribosomal protein uS17 RPS11A)
- RPS17A (40S ribosomal protein eS17 RPS17A)
- RPS5 (40S ribosomal protein uS7 RPS5)
- RPS7B (40S ribosomal protein eS7 RPS7B)
- RRP12 (mRNA-binding protein RRP12)
- RRP5 (Rrp5p)
- RVB2 (RuvB family ATP-dependent DNA helicase reptin)
- SBP1 (Sbp1p)
- SFH1 (Sfh1p)
- SKM1 (putative serine/threonine protein kinase SKM1)
- SMK1 (mitogen-activated protein kinase SMK1)
- SPT5 (transcription elongation factor SPT5)
- SRO9 (Sro9p)
- SSB2 (Hsp70 family ATPase SSB2)
- SUF2 (tRNA-Pro)
- SUP45 (translation termination factor eRF1)
- SWE1 (tyrosine protein kinase SWE1)
- TIF34 (translation initiation factor eIF3 subunit i)
- TRM1 (tRNA (guanine26-N2)-dimethyltransferase)
- TRM11 (tRNA (guanine-N2-)-methyltransferase)
- TRM112 (RNA methylation protein TRM112)
- TRM12 (tRNA(Phe) (4-demethylwyosine(37)-C(7)) aminocarboxypropyltransferase)
- TRM9 (tRNA (carboxymethyluridine(34)-5-O)-methyltransferase)
- TSR1 (small subunit rRNA maturation protein TSR1)
- ULP2 (SUMO protease ULP2)
- UTP14 (Utp14p)
- VTS1 (Vts1p)
- WHI3 (mRNA-binding protein WHI3)
- YPK3 (putative protein kinase YPK3)
